Organism: Homo sapiens
Source: Enrichr library ProteomicsDB 2020
Set type: proteins with high abundance in a cell line or tissue by mass spectrometry
Resource: https://www.proteomicsdb.org/

Genes (196):
AATF ABLIM1 ACTB ACTBL2 ADAT1 AHDC1 ALCAM AMOTL2 ARHGAP39 ATP1A1 ATP1B3 BARD1 BCOR BMS1 BOP1 BRIX1 BSG BYSL CASZ1 CAV1 CBFA2T2 CD276 CD44 CDH2 CEBPZ
CEP128 CHD7 CRYAB CSPP1 CTNNA1 DBN1 DCAF13 DDX10 DDX18 DDX21 DDX31 DDX47 DDX56 DHRS2 DHX33 DNTTIP2 EBNA1BP2 EIF6 EPC1 EPHA2 EVI5 EXOSC1 FAAP100 FBL FBLL1
FBXO11 FCER1G FLOT1 FLOT2 GALNT12 GNL3 GON4L GTF2IRD1 GTPBP4 H1-0 H4C9 HEATR1 HNRNPF HNRNPH3 IMP3 IMP4 IQSEC2 ITGB1 ITGB8 KDM6A KIF23 KRT17 KRT75 KRT80 LAMTOR1
LARP6 LATS1 LGALS1 LMNA LMNB1 LMNB2 LMTK2 LYST MAGEA1 MAK16 MANSC1 MARCHF7 MCAM MCM10 MLF2 MPHOSPH10 MRTO4 MTX2 MYO1B MYO1C NAT10 NAV2 NCAM1 NDEL1 NEFL
NGDN NIFK NOC4L NOL10 NOL11 NOL6 NOL9 NOP2 NOP56 NOP58 NOTCH2 NPM3 PDLIM3 PES1 PHF12 PHF21A PLEC PLEKHG3 PLXNA2 PLXNB2 POLI POP4 PPAN PRAME PROCR
PTPRF PWP2 RACGAP1 RBM19 RBM28 RCL1 REST RGL2 RPF1 RPF2 RPL27 RPL7L1 RRP1 RRP12 RRP36 RRP7A RRP9 RRS1 RSL1D1 RSL24D1 SEMA4B SENP6 SHPRH SIK2 SLC16A1
SLC3A2 SLC7A5 SNAPC1 SNU13 SNX14 SPTBN1 SREBF2 SRSF10 STARD13 SUMO1 SUN1 SURF6 SYNPO TBL3 TBX3 TCIRG1 TENT4B THY1 TMEM201 TNRC18 TNRC6C TPCN1 TRA2B TRERF1 TTC21B
TUFT1 USP36 USP40 UTP11 UTP14A UTP15 UTP18 UTP3 UTP6 VIM WDR12 WDR3 WDR36 WDR43 WDR46 WDR75 WWC2 YBX1 ZBTB2 ZNF22 ZNF384

Set: Bone U2-OS BTO:0001938 CYTOSKEL BioRep3 heavy
